Phenotype: resistance to chemicals: decreased (aureobasidin A)
Species: Nakaseomyces glabratus CBS 138
Database: Candida Genome Database phenotype annotations
Parent terms: is a resistance to chemicals: decreased

Genes whose perturbation gives this phenotype (1):
- ERG6 (sterol 24-C-methyltransferase): null, haploid, classical genetics PMID:39477913
